# receptor catabolic process

Organism: Bos taurus
Source: Gene Ontology annotations
Aspect: biological process
Evidence codes: IBA biological aspect of ancestor; IEA electronic annotation; ISS sequence or structural similarity

The chemical reactions and pathways resulting in the breakdown of a receptor molecule, a macromolecule that undergoes combination with a hormone, neurotransmitter, drug or intracellular messenger to initiate a change in cell function.

Genes annotated directly (4):
- LGMN (legumain): involved in, IEA; ISS
- MVB12A (multivesicular body subunit 12A): involved in, IBA
- NEDD4 (NEDD4 E3 ubiquitin protein ligase): involved in, IBA; IEA
- TGFB1 (transforming growth factor beta 1): involved in, IEA; ISS

Further genes annotated to more specific terms (4):
BECN2, RNF215, RNF43, ZNRF3

Identifier: GO:0032801
Synonyms: receptor breakdown; receptor catabolism; receptor degradation
Parent terms: is a macromolecule catabolic process; is a receptor metabolic process
Child terms with annotated genes: Wnt receptor catabolic process (3); G protein-coupled receptor catabolic process (1)
